chr16 18344013 18411977
Homo sapiens, miEAA, miRBase Cluster precursor

microRNAs (5):
- hsa-mir-3179-3
- hsa-mir-3180-3
- hsa-mir-3670-3
- hsa-mir-6511a-4
- hsa-mir-6770-3
